Disease: developmental delay with variable cardiac and renal congenital anomalies and dysmorphic facies
Species: Mus musculus
Database: Alliance of Genome Resources disease annotations
Description: An autosomal recessive intellectual developmental disorder characterized by congenital anomalies that mainly affect the cardiac and/or renal systems, dysmorphic craniofacial features apparent from birth, and mild to moderate neurodevelopmental delay, usually with hypotonia, delayed walking, impaired intellectual development, and poor speech acquisition, that has material basis in homozygous mutation in the PAN2 gene on chromosome 12q13.
Identifier: DOID:0070712
Synonyms: DEDCRF; DEVELOPMENTAL DELAY WITH VARIABLE CARDIAC AND RENAL CONGENITAL ANOMALIES AND DYSMORPHIC FACIES
Parent terms: is a autosomal recessive intellectual developmental disorder
Evidence codes: IEA electronic annotation

Associated genes (1):
- Pan2 (PAN2 poly(A) specific ribonuclease subunit): implicated via orthology, IEA based on PAN2 (Hsa)
